negative regulation of neuron apoptotic process
Macaca mulatta, Gene Ontology annotations

Any process that stops, prevents, or reduces the frequency, rate or extent of cell death by apoptotic process in neurons.

Identifier: GO:0043524
Synonyms: down regulation of neuron apoptosis; down-regulation of neuron apoptosis; downregulation of neuron apoptosis; negative regulation of programmed cell death, neurons
Parent terms: is a negative regulation of apoptotic process; is a regulation of neuron apoptotic process
Regulates: negatively regulates neuron apoptotic process
Child terms with annotated genes: negative regulation of hippocampal neuron apoptotic process (1); negative regulation of oxidative stress-induced neuron intrinsic apoptotic signaling pathway (11); negative regulation of endoplasmic reticulum stress-induced neuron intrinsic apoptotic signaling pathway (2); negative regulation of motor neuron apoptotic process (3)
Aspect: biological process
Evidence codes: IBA biological aspect of ancestor; IEA electronic annotation; ISS sequence or structural similarity

Genes annotated directly (2):
- CRLF1 (cytokine receptor like factor 1): involved in, IBA; IEA
- RETREG1 (reticulophagy regulator 1): involved in, IBA; IEA

Genes annotated directly: involved in, IBA (9):
- A0A1D5QE29
- AGAP2 (ArfGAP with GTPase domain, ankyrin repeat and PH domain 2)
- BDNF (brain derived neurotrophic factor)
- FAIM2 (Fas apoptotic inhibitory molecule 2)
- LOC114669859
- LOC708234
- NTF3 (neurotrophin 3)
- NTF4 (neurotrophin 4)
- TMBIM1 (transmembrane BAX inhibitor motif containing 1)

Genes annotated directly: involved in, IEA (43):
SEMA3E, KDR, SNX6, IL6ST, PRKCI, GDNF, CNTFR, MT3, TOX3, PINK1, NFATC4, EN2, FGF20, VSTM2L, NTRK1, GRN, PPT1, SIX4, ISL1, PRKN, UNC5B, PLA2G3, MDK, EN1, KDM2B,
NPPC, FZD9, IL27RA, PARK7, CHL1, TMBIM4, NDNF, WFS1, POU4F1, KIF14, SLC1A1, SOD2, BOK, GPRASP3, PLXND1, CNTF, SIX1, FOXB1

Genes annotated directly: involved in, ISS (4):
F2R, TYRO3, PPARGC1A, SOD1

Further genes annotated to more specific terms (12):
PYCR1, NONO, CTNNB1, HYOU1, ZPR1, VPS54, IL10, WNT1, CX3CL1, HIF1A, ATF4, AKT1
